Organism: Homo sapiens
Source: miEAA, miRTarBase mature

microRNAs (6):
hsa-miR-1277-5p, hsa-miR-4501, hsa-miR-624-3p, hsa-miR-5011-5p, hsa-miR-190a-3p, hsa-miR-5580-3p

microRNA set: SUCNR1
